# cytokinesis: absent

Organism: Candida albicans SC5314
Source: Candida Genome Database phenotype annotations

The division of the cytoplasm and the plasma membrane of a cell and its separation into two daughter cells.

Genes whose perturbation gives this phenotype (19):
- ABG1 (Abg1p): null, heterozygous diploid, classical genetics, budded daughter cells fail to separate; chains of cells of decreasing size are observed under condit PMID:15947201
- BNR1 (Bnr1p): null, homozygous diploid, classical genetics PMID:16215178
- CAS4 (Cas4p): null, homozygous diploid, classical genetics PMID:18843050
- CBK1 (serine/threonine protein kinase): null, homozygous diploid, classical genetics PMID:18843050
- CDC11 (septin): null, homozygous diploid, classical genetics PMID:12181342
- CDC14 (phosphoprotein phosphatase): null, homozygous diploid, classical genetics PMID:16507592
- CHT3 (Cht3p): null, homozygous diploid, classical genetics PMID:16214381
- CRL1 (Rho family GTPase): null, homozygous diploid, classical genetics PMID:17351079
- ENG1 (endo-1,3(4)-beta-glucanase): null, homozygous diploid, classical genetics PMID:16328626
- FKH2 (forkhead family transcription factor): null, homozygous diploid, classical genetics PMID:12455696
- HYM1 (Hym1p): null, homozygous diploid, classical genetics PMID:18843050
- IQG1 (Iqg1p): null, homozygous diploid, classical genetics, chains of cells observed PMID:18923418
- KIC1 (putative serine/threonine protein kinase): null, homozygous diploid, classical genetics PMID:18843050
- MOB2 (Mob2p): null, homozygous diploid, classical genetics PMID:18843050
- SAP10 (aspartyl protease SAP10): null, homozygous diploid, classical genetics PMID:16269404
- SAP9 (aspartyl protease): null, homozygous diploid, classical genetics PMID:16269404
- SOG2 (Sog2p): null, homozygous diploid, classical genetics PMID:18843050
- SUN41 (putative glucosidase): null, homozygous diploid, classical genetics PMID:17905924; null, homozygous diploid, classical genetics, chains of cells observed PMID:18001349
- WAL1 (actin-binding protein): null, homozygous diploid, classical genetics PMID:15075276
